Gene set: Creatine
Species: Homo sapiens
Database: Harmonizome dataset DrugBank Drug Targets
Link: http://www.drugbank.ca/drugs/DB00148
Set type: drug
Association: protein-drug associations by manual literature curation
Measurement: association by literature curation

Genes (7):
CKB, CKM, CKMT1A, CKMT2, GAMT, SLC22A5, SLC6A8
